Organism: Homo sapiens
Source: MSigDB 2026.2.Hs, GO biological process

Members (22):
AGER BTK CD274 DLL1 FCGR2B FOXP3 IL12B IL23A IL23R JAK3 LILRB1 LILRB4 MIR106A MIR194-1 MIR98 MIRLET7C PDCD1LG2 THBS1 TNFRSF21 TRIB2 TYROBP VSIR

Gene set: GOBP_NEGATIVE_REGULATION_OF_INTERLEUKIN_10_PRODUCTION
negative regulation of interleukin-10 production
Exact source: GO:0032693
